# rRNA small subunit aminocarboxypropyltransferase activity

Organism: Arabidopsis thaliana
Source: Gene Ontology annotations
Aspect: molecular function
Evidence codes: IBA biological aspect of ancestor; IEA electronic annotation

Catalysis of the reaction: N1-methylpseudouridine in small subunit rRNA + S-adenosyl-L-methionine = H+ + N1-methyl-N3-[(3S)-3-amino-3-carboxypropyl]pseudouridine in small subunit rRNA + S-methyl-5'-thioadenosine.

Genes annotated directly (1):
- AT5G10070 (RNase L inhibitor protein-like protein): enables, IEA; IBA

Identifier: GO:0106388
Parent terms: is a transferase activity, transferring alkyl or aryl (other than methyl) groups; is a catalytic activity, acting on a rRNA
